Organism: Mus musculus (genes given as human orthologs)
Source: Harmonizome dataset MPO Gene-Phenotype Associations
Set type: phenotype
Association: gene-phenotype associations from phenotyping studies of knockout mice
Measurement: association by various assays depending on phenotype

Genes (22):
- AIRE (autoimmune regulator)
- CAMP (cathelicidin antimicrobial peptide)
- CARD9 (caspase recruitment domain family member 9)
- CCR1 (C-C motif chemokine receptor 1)
- CCR5 (C-C motif chemokine receptor 5)
- CEBPB (CCAAT enhancer binding protein beta)
- CERS3 (ceramide synthase 3)
- CLEC4E (C-type lectin domain family 4 member E)
- CLEC6A (C-type lectin domain containing 6A)
- CLEC7A (C-type lectin domain containing 7A)
- CSF2 (colony stimulating factor 2)
- FUT2 (fucosyltransferase 2 (H blood group))
- GIT2 (GIT ArfGAP 2)
- GPR34 (G protein-coupled receptor 34)
- IL22 (interleukin 22)
- IL6 (interleukin 6)
- JDP2 (Jun dimerization protein 2)
- MPO (myeloperoxidase)
- PLAU (plasminogen activator, urokinase)
- PSME3 (proteasome activator subunit 3)
- PTX3 (pentraxin 3)
- TNF (tumor necrosis factor)

Gene list: increased susceptibility to fungal infection
greater likelihood that an organism will develop ill effects from infection by a yeast or mold, or from components of, or toxins produced by, these organisms (Mammalian Phenotype Ontology, MP_0005399)
Link: http://www.informatics.jax.org/searches/Phat.cgi?id=MP:0005399
